Neutrophil Brain Human
Homo sapiens, Enrichr library CellMarker 2024

Set type: marker genes of a cell type
Resource: http://bio-bigdata.hrbmu.edu.cn/CellMarker/

Genes (9):
MPO IL1R2 ELANE CXCR2 CEACAM8 ITGAM FPR2 MXRA8 FCGR3B
